positive regulation of axonogenesis
Bos taurus, Gene Ontology annotations

Any process that activates or increases the frequency, rate or extent of axonogenesis.

Identifier: GO:0050772
Synonyms: up regulation of axonogenesis; up-regulation of axonogenesis; upregulation of axonogenesis
Parent terms: is a positive regulation of cell projection organization; is a positive regulation of neurogenesis; is a regulation of axonogenesis
Regulates: positively regulates axonogenesis
Child terms with annotated genes: positive regulation of axon extension (13); positive regulation of collateral sprouting (2)
Aspect: biological process
Evidence codes: IBA biological aspect of ancestor; IEA electronic annotation; ISS sequence or structural similarity

Genes annotated directly (4):
- NEFL (neurofilament light chain): involved in, ISS
- SEMA4D (semaphorin 4D): involved in, IEA
- SHOX2 (SHOX homeobox 2): involved in, IEA
- SLITRK1 (SLIT and NTRK like family member 1): involved in, IEA

Genes annotated directly: involved in, IBA (4):
MAP6, PLXNB1, PLXNB3, PLXND1

Further genes annotated to more specific terms (14):
- BMPR2 (bone morphogenetic protein receptor type 2)
- CDH2 (cadherin 2)
- DSCAM (DS cell adhesion molecule)
- EFNA5 (ephrin A5)
- ISLR (immunoglobulin superfamily containing leucine rich repeat)
- ISLR2 (immunoglobulin superfamily containing leucine rich repeat 2)
- JUP (junction plakoglobin)
- MAP3K13 (mitogen-activated protein kinase kinase kinase 13)
- MEGF8 (multiple EGF like domains 8)
- POU4F2 (POU class 4 homeobox 2)
- SEMA7A (semaphorin 7A)
- TWF2 (twinfilin actin binding protein 2)
- VIM (vimentin)
- ZFYVE27 (zinc finger FYVE-type containing 27)
